Organism: Homo sapiens
Source: Probes & Drugs

Targets (13):
- HRH1 (histamine receptor H1): biochemical pActivity 6.9
- ADRA1B (adrenoceptor alpha 1B): biochemical pActivity 7.8
- SLC6A4 (solute carrier family 6 member 4): biochemical pActivity 9.7; cellular pActivity 9.6
- HTR2C (5-hydroxytryptamine receptor 2C): cellular pActivity 6.7
- DRD3 (dopamine receptor D3): cellular pActivity 9.3
- ADRA1D (adrenoceptor alpha 1D): biochemical pActivity 7.8
- HTR2A (5-hydroxytryptamine receptor 2A): cellular pActivity 7.7
- HTR1A (5-hydroxytryptamine receptor 1A): cellular pActivity 8.3
- ADRA1A (adrenoceptor alpha 1A): biochemical pActivity 7.8
- HTR7 (5-hydroxytryptamine receptor 7): cellular pActivity 8.1
- DRD2 (dopamine receptor D2): inhibitor; cellular pActivity 8.63
- DRD4 (dopamine receptor D4): cellular pActivity 8.8
- HTR2B (5-hydroxytryptamine receptor 2B): cellular pActivity 9.0

Compound: Lensiprazine
